GO term: response to xenobiotic stimulus
Species: Candida albicans SC5314
Database: Gene Ontology annotations
Description: Any process that results in a change in state or activity of a cell or an organism (in terms of movement, secretion, enzyme production, gene expression, etc.) as a result of a stimulus from a xenobiotic, a compound foreign to the organism exposed to it. It may be synthesized by another organism (like ampicilin) or it can be a synthetic chemical.
Identifier: GO:0009410
Parent terms: is a response to chemical
Child terms with annotated genes: cellular response to xenobiotic stimulus (319)
Aspect: biological process
Further genes annotated only to more specific terms: 317
Evidence codes: IDA direct assay; IMP mutant phenotype; NAS non-traceable author statement

Genes annotated directly (23):
- CAALFM_C303260WA (cleavage polyadenylation factor subunit): acts upstream of or within, IMP PMID:19623926
- CAALFM_C101590CA (DNA-directed RNA polymerase II subunit RPB2): acts upstream of or within, IMP PMID:19623926
- CAALFM_C406210CA (RNA-binding GTPase): acts upstream of or within, IMP PMID:19623926
- PKC1 (protein kinase C): acts upstream of or within, IDA PMID:15302826
- CAALFM_C703850WA (uncharacterized protein): acts upstream of or within, IMP PMID:19623926
- RPO26 (DNA-directed RNA polymerase core subunit): acts upstream of or within, IMP PMID:19623926
- CAALFM_C401650CA (cleavage polyadenylation factor subunit): acts upstream of or within, IMP PMID:19623926
- CAALFM_C700250CA (uncharacterized protein): acts upstream of or within, IMP PMID:19623926
- UTP22 (rRNA-processing protein): acts upstream of or within, IMP PMID:19623926
- RPB8 (DNA-directed RNA polymerase core subunit): acts upstream of or within, IMP PMID:19623926
- CAALFM_C303840CA (cleavage polyadenylation factor subunit): acts upstream of or within, IMP PMID:19623926
- YTH1 (cleavage polyadenylation factor RNA-binding subunit): acts upstream of or within, IMP PMID:19623926
- CAALFM_C405630WA (DNA-directed RNA polymerase II core subunit): acts upstream of or within, IMP PMID:19623926
- CAALFM_C503940CA (uncharacterized protein): acts upstream of or within, NAS PMID:15218092
- CAALFM_C206230WA (cleavage polyadenylation factor subunit): acts upstream of or within, IMP PMID:19623926
- MDR1 (Mdr1p): acts upstream of or within, IDA PMID:2062311
- CAALFM_C402430WA (cleavage/polyadenylation factor CFT1): acts upstream of or within, IMP PMID:19623926
- CAALFM_C601920CA (uncharacterized protein): acts upstream of or within, IMP PMID:19623926
- SKY1: acts upstream of or within, IMP PMID:35601106
- CAALFM_C502480WA (cleavage polyadenylation factor subunit): acts upstream of or within, IMP PMID:19623926
- RPB7 (DNA-directed RNA polymerase II subunit): acts upstream of or within, IMP PMID:19623926
- POP2 (CCR4-NOT core DEDD family RNase subunit): acts upstream of or within, IMP PMID:19623926
- CAALFM_C700780WA (RNA-processing protein): acts upstream of or within, IMP PMID:19623926
